G protein-coupled neurotensin receptor activity
Xenopus laevis, Gene Ontology annotations

Combining with the tridecapeptide neurotensin to initiate a G-protein mediated change in cell activity. A G-protein is a signal transduction molecule that alternates between an inactive GDP-bound and an active GTP-bound state.

Identifier: GO:0016492
Synonyms: G protein coupled neurotensin receptor activity; G-protein coupled neurotensin receptor activity; neurotensin receptor activity, G protein coupled; neurotensin receptor activity, G-protein coupled
Parent terms: is a neuropeptide receptor activity
Aspect: molecular function
Evidence codes: IEA electronic annotation

Genes annotated directly (1):
- ntsr1.S (neurotensin receptor 1 (high affinity) S homeolog): enables, IEA
